Disease: CHILD syndrome
Species: Rattus norvegicus
Database: Alliance of Genome Resources disease annotations
Description: A syndrome characterized by congenital hemidysplasia, ichythyosiform erythrodema, and limb defects that has material basis in heterozygous mutation in the NSDHL gene on chromosome Xq28.
Identifier: DOID:0111822
Synonyms: CHILD nevus; congenital hemidysplasia with ichthyosiform erythroderma and limb defects; congenital hemidysplasia with ichthyosiform nevus and limbs defects; unilateral ichthyosiform erythroderma, with ipsilateral malformations, especially absence deformity of limbs
Parent terms: is a autosomal recessive congenital ichthyosis; is a X-linked dominant disease; is a syndrome; is a Congenital Limb Deformities; is a Multiple Abnormalities
Evidence codes: IEA electronic annotation

Associated genes (1):
- Nsdhl (NAD(P) dependent 3-beta-hydroxysteroid dehydrogenase NSDHL): implicated via orthology, IEA based on NSDHL (Hsa)
